aspartic-type peptidase activity
Homo sapiens, Gene Ontology annotations

Catalysis of the hydrolysis of peptide bonds in a polypeptide chain by a mechanism in which a water molecule bound by the side chains of aspartic residues at the active center acts as a nucleophile.

Identifier: GO:0070001
Parent terms: is a peptidase activity
Child terms with annotated genes: aspartic-type endopeptidase activity (38)
Aspect: molecular function
Evidence codes: IEA electronic annotation; ISS sequence or structural similarity

Genes annotated directly (2):
- ASTL (astacin like metalloendopeptidase): enables, IEA; ISS PMID:22472438
- CTSD (cathepsin D): enables, ISS; IEA

Further genes annotated to more specific terms (37):
ASPRV1, BACE1, BACE2, CASP3, CASP7, CTSE, DDI1, DDI2, ERVK-10, ERVK-18, ERVK-19, ERVK-21, ERVK-24, ERVK-25, ERVK-6, ERVK-7, ERVK-8, ERVK-9, HERV-K104, HERVK_113, HM13, NAPSA, NCSTN, NRIP2, NRIP3,
PGA3, PGA4, PGA5, PGC, PIP, PSEN1, PSEN2, REN, SPPL2A, SPPL2B, SPPL2C, SPPL3
